Organism: Homo sapiens
Source: Human Phenotype Ontology gene annotations

Genes with this phenotype in their diseases (1):
- MIR2861 (microRNA 2861): (OMIM:613418, 2/2)

Phenotype: Compression fracture
A type of fracture in which the bone is crushed, causing the broken bone to be wider or flatter in appearance.
Identifier: HP:4000047
Synonyms: Wedge fracture
Parent terms: is a Fracture type
